Organism: Homo sapiens
Source: miEAA, GO Annotations indirect mature

microRNAs (67):
hsa-miR-1-3p, hsa-miR-106b-5p, hsa-miR-1238-3p, hsa-miR-124-3p, hsa-miR-128-3p, hsa-miR-1321, hsa-miR-138-5p, hsa-miR-139-3p, hsa-miR-148b-3p, hsa-miR-155-5p, hsa-miR-181a-5p, hsa-miR-182-5p, hsa-miR-183-5p, hsa-miR-193b-3p, hsa-miR-203a-3p, hsa-miR-204-5p, hsa-miR-211-5p, hsa-miR-218-5p, hsa-miR-26a-1-3p, hsa-miR-26a-2-3p, hsa-miR-26b-5p, hsa-miR-30c-5p, hsa-miR-3150b-3p, hsa-miR-370-3p, hsa-miR-3928-3p,
hsa-miR-4270, hsa-miR-4287, hsa-miR-4441, hsa-miR-4681, hsa-miR-4685-3p, hsa-miR-4691-5p, hsa-miR-4739, hsa-miR-4756-5p, hsa-miR-4784, hsa-miR-4793-5p, hsa-miR-483-5p, hsa-miR-489-3p, hsa-miR-497-3p, hsa-miR-506-3p, hsa-miR-545-3p, hsa-miR-548ae-3p, hsa-miR-548ah-3p, hsa-miR-548aj-3p, hsa-miR-548am-3p, hsa-miR-548aq-3p, hsa-miR-548c-3p, hsa-miR-548j-3p, hsa-miR-548x-3p, hsa-miR-5582-3p, hsa-miR-5701,
hsa-miR-630, hsa-miR-664a-3p, hsa-miR-670-3p, hsa-miR-6731-3p, hsa-miR-6749-3p, hsa-miR-6754-5p, hsa-miR-6780b-3p, hsa-miR-6792-3p, hsa-miR-6818-3p, hsa-miR-6832-3p, hsa-miR-6893-3p, hsa-miR-7106-5p, hsa-miR-7151-5p, hsa-miR-765, hsa-miR-9-5p, hsa-miR-92a-3p, hsa-miR-96-5p

microRNA set: negative regulation of vitamin D receptor signaling pathway (GO:0070563)
